TFCP2 (transcription factor CP2)
Homo sapiens, ChEA3 tissue library, prostate

Content: genes co-expressed with the factor in samples of this tissue

Co-expressed genes (300):
NUMB, PARP6, STAT6, UQCC1, LRCH1, PARD3, FMNL2, SPTBN1, RBMS1, SIK3, BTRC, CDC50B, RBFOX2, ETS1, PBX3, CCDC82, WWTR1, GNE, PTPN14, PM20D2, PDE8A, MXRA7, STK24, PAM, GNAQ,
PHLDB2, PAK1, KCTD10, GPATCH8, LHFPL6, RBMS2, MAP4K5, AHNAK, SMARCA1, MSRB3, SLF2, TP53BP1, AMPD3, ZFP3, KLF12, TPM4, CRYBG1, ECHDC1, PARVA, ZNF655, AC013461.1, RBM26, CNN3, ARHGEF7, SOS1,
RFFL, PIBF1, HERC4, SOS2, ANXA11, MAML2, NR3C1, AMOTL1, CMTM3, CCNJ, LPAR6, PHF11, RIN2, DENND3, ME3, ITPRIPL2, MSANTD2, ALDH1A3, SFSWAP, ELK3, FERMT2, FRMD4A, CRTC3, POGLUT3, WWC2,
CEP95, THSD4, ZNF594, APOL6, MYO9A, FMNL3, ZFC3H1, KLC1, IGFBP4, ZNF22, FSTL1, SPRY2, GLIPR1, TSPYL5, WDFY2, SIX1, ETV6, CALCOCO1, CELF2, DTX3, THADA, SLC23A2, FHL2, SNX9, UVRAG,
SLC2A10, AKAP13, CD44, NHS, KIF13A, SYT17, ACCS, SYNJ2, MOK, DIS3, ANTXR2, WNT5B, OFD1, CAST, FOXO1, ZEB1, CCSER2, CCN1, SMG9, DIXDC1, LUC7L, KANK1, ERC1, DOCK9, ARMCX2,
N4BP2L1, IL4R, EMP2, TMCC3, FARP1, PALM2AKAP2, FBXO11, CERS5, BACE2, PRKCH, ATG14, ZNF224, SLC12A4, VPS36, MTMR10, MCAM, NEK3, CDRT4, NPAS2, TNS3, PLAGL1, CLPTM1, MAP6, MYOF, RASSF8,
IQGAP1, TGFBR2, ALDH7A1, CNTNAP3B, CHST11, CDK17, BRWD3, NME4, MACF1, COL4A2, SOCS2, LPAR1, MEF2A, PGS1, UACA, EPS8, TCF7L2, DOCK5, DLC1, PML, TCF12, TPM1, DNAAF9, CRIM1, ERAP1,
CHD2, CDC16, TEAD1, PLA2R1, KLHDC1, ZNF292, SP100, RIN3, SDR42E1, TMUB2, TNFSF12, ZNF496, FGD6, NSUN7, PTPN21, MAP4K3, SVIL, RUNX1, SMG1, SCAF4, FBXO17, DMTF1, ZBTB38, RAP1B, ZKSCAN8,
PNISR, TSPAN6, SUPT20H, FCHSD1, KSR1, B3GNT5, ABI2, SAMD4A, ATF7IP2, RHOBTB3, CASP4, NCOA3, FBXO32, DST, EPB41L2, EPAS1, FHOD3, AKT3, FCHSD2, MED13L, COL4A1, STARD13, RNF115, KLHL5, RHOQ,
CHD9, RASAL2, MLLT10, DDX60L, IRF9, AFDN, PTPN12, NDEL1, DPY19L2, TEP1, MCFD2, SLC15A4, DOCK11, SUSD1, SRSF5, PITPNC1, ATXN7, SETD2, TRIM38, BACH1, EXOC6B, CLMP, GPATCH2L, PRKAG2, TGFB1I1,
SEC31B, CC2D2A, VEZF1, BAZ2B, MAP3K7, GSAP, WSB1, PACS1, CFLAR, GSTO2, ZFP36L1, NID1, ABTB3, FMN1, KTN1, GSTM2, ANKRD12, NIPBL, SH2B3, SH3YL1, UBE2J1, SRGAP1, PRKCA, ACTN1, AGFG1,
ARHGEF3, CPQ, KLF6, ANXA3, ADCY4, DNMBP, PHF20L1, ATF7IP, VMP1, ZBTB4, NPIPB5, HOXA9, SHFL, FNBP1, SFMBT2, ERAP2, CCDC92, SCRN1, EZH1, POU6F1, EHBP1L1, DCAF5, KMT2A, ANKRD36, MYO1E
